# HNF3A

Organism: Homo sapiens
Source: Harmonizome dataset MotifMap Predicted Transcription Factor Targets
Set type: transcription factor
Association: target gene-transcription factor associations predicted using known transcription factor binding site motifs
Measurement: association by computational motif search

forkhead box A1. This gene encodes a member of the forkhead class of DNA-binding proteins. These hepatocyte nuclear factors are transcriptional activators for liver-specific transcripts such as albumin and transthyretin, and they also interact with chromatin. Similar family members in mice have roles in the regulation of metabolism and in the differentiation of the pancreas and liver. [provided by RefSeq, Jul 2008] (NCBI Entrez Gene Database, 3169)

Genes (275):
LOC100129148 CAV2 CCDC68 PLA2R1 ZFX-AS1 FBXO3 MED15 TYW5 JPH1 HPS3 ASPH ZMYND11 TMX3 C7 NCDN RBM22 ERAP1 NR0B1 NOX4 ZMYM2 SGK1 TPCN1 LAMB3 ZSCAN2 HMBOX1
MRPS16 OSTM1 MIR23C ZSCAN26 KBTBD7 SPATA17 POM121L2 PSPC1 CCDC85A CIAPIN1 PACC1 IQUB NEK9 GABRA6 STAG1 DNAJC1 TERB1 C1QTNF7 SNORD113-9 OPRPN ZSCAN31 ARHGAP20 STARD13 CEP290 KIF11
LYRM2 DMXL1 MAGEL2 CUL2 TNP1 GALNT10 GPC6 IDO2 GALNTL6 FAM120B THRB POLR3A LRRC63 PTPN22 MIR760 PDPN RASGRP3 DCK LINC00559 RUFY3 OR56A3 NANOG FAM120A FAM241A SERPINB7
ABRACL DCAF17 NIF3L1 VPS41 TPH2 LINC00648 MIR2681 ACTR10 SOCS6 RASSF4 UBE4B FOXA1 OPTN TBPL2 PCARE INTU AMTN GULP1 TCEANC SNORD113-5 KPNA3 MED23 TM2D3 CDS1 CEP15
LUC7L3 MIR301A PPP1R14D KLHL41 RPS2P32 ATP2C1 ZC3H14 TRERF1 PIK3C2G TBC1D9B ASAH1 ERMP1 GPRASP1 NANS MIR153-2 MKRN3 CAST DSC2 NEDD4L AASDH SECISBP2L TTC6 SLU7 CAV1 PIERCE1
SETD5 NEK10 ALMS1 WDR49 FOXO3 RIOK3 LPCAT2 SNORD109B SLF1 NCOR1 MIR204 MT-TA OR2B6 OPALIN MCHR2 SNORA66 NALCN ST18 MIR5691 OR8D1 SUPT3H DST INPP4A ETS1 ICOS
TGFB2 TMEM200A CCDC146 AOAH-IT1 CACNB1 EML5 VSTM2A SRGAP2 PCDHA3 SMG1P1 KRT39 FNBP1L DCTN3 MLLT10 SMAD4 RWDD2B WWC2 DDRGK1 SNORA70B STATH PRG4 BMPR1B C11orf65 ADAM2 TMEM230
NELL2 HTR3B CPA6 SNORA31 OR4C11 PARVG WDR33 RTL8B MSTO1 UNC13C LRRC7 ZNF182 RYR2 OR6B1 UBAP2 SRP54 CDHR3 ARHGAP5-AS1 KHDC1 CHIC2 KCNK2 TARP KLF7 FAM204A PWWP2A
GCNA CCNDBP1 SKIC3 NUP153 DCC PARPBP PPHLN1 DNAJC27-AS1 KANSL3 CNN3 GRM7 SLC13A5 ZSCAN30 COL3A1 TCP11L1 OR5AC2 NDE1 ARPP21 RASSF8-AS1 APBB1 SPOCK3 ELF2 NHLRC1 PSTK RP1
SUCNR1 XPA MIR1305 DNAAF6 DCAF6 REEP5 SOD2 POFUT3 DNAJC21 BNC2 TUSC3 MIR134 DNAH8 KDM4C TES MRPL32 CTSC AHCYL1 LOC100130691 RABGAP1L MIR4522 TENM2 PYROXD1 NOSTRIN TSLIG3C
MMS22L LOC441204 TRGC2 STRN3 FANK1-AS1 C15orf40 LINC00324 DEFB128 LHFPL2 HERC3 FGF20 SNORD77 ARID5B SLC25A40 ASZ1 ABCD3 GGTA1P PSMD12 PABIR3 CTXN2 PLXNC1 STARD4 SLC16A7 OR8U3 GPSM2
